# growth plate cartilage chondrocyte growth

Organism: Homo sapiens
Source: Gene Ontology annotations
Aspect: biological process
Evidence codes: IEA electronic annotation; ISS sequence or structural similarity

The growth of a growth plate cartilage chondrocyte, where growth contributes to the progression of the chondrocyte over time from one condition to another.

Genes annotated directly (3):
- RARG (retinoic acid receptor gamma): involved in, IEA
- CTDSPL2 (CTD small phosphatase like 2): involved in, ISS
- SOX9 (SRY-box transcription factor 9): involved in, ISS; IEA

Identifier: GO:0003430
Synonyms: growth plate cartilage chondrocyte hypertrophy
Parent terms: is a chondrocyte hypertrophy; is a developmental growth involved in morphogenesis; part of growth plate cartilage chondrocyte development
